Organism: Mus musculus
Source: miEAA, miRPathDB GO Biological process mature

microRNAs (6):
mmu-miR-201-5p, mmu-miR-152-3p, mmu-miR-148a-3p, mmu-miR-148b-3p, mmu-miR-1960, mmu-miR-125b-2-3p

microRNA set: atrial septum morphogenesis
